# Integrin family cell surface interactions

Organism: Rattus norvegicus
Source: NCI-Nature Pathway Interaction Database, Enrichment Map gene sets
Note: members projected from human orthologs

Genes (22):
- Itgb6 (integrin subunit beta 6)
- Itgb1 (integrin subunit beta 1)
- Itgam (integrin subunit alpha M)
- Itgal (integrin subunit alpha L)
- Itga2 (integrin subunit alpha 2)
- Itgb4 (integrin subunit beta 4)
- Itga2b (integrin subunit alpha 2b)
- Itga6 (integrin subunit alpha 6)
- Itgad (integrin subunit alpha D)
- Itgax (integrin subunit alpha X)
- Itga4 (integrin subunit alpha 4)
- Itga3 (integrin subunit alpha 3)
- Itgav (integrin subunit alpha V)
- Itga1 (integrin subunit alpha 1)
- Itga9 (integrin subunit alpha 9)
- Itga7 (integrin subunit alpha 7)
- Itgb7 (integrin subunit beta 7)
- Itga8 (integrin subunit alpha 8)
- Itgb8 (integrin subunit beta 8)
- Itga11 (integrin subunit alpha 11)
- Itgb2 (integrin subunit beta 2)
- Itga5 (integrin subunit alpha 5)
